Gene set: INSM1
Species: Homo sapiens
Database: Harmonizome dataset Pathway Commons Protein-Protein Interactions
Description: insulinoma-associated 1. Insulinoma-associated 1 (INSM1) gene is intronless and encodes a protein containing both a zinc finger DNA-binding domain and a putative prohormone domain. This gene is a sensitive marker for neuroendocrine differentiation of human lung tumors. [provided by RefSeq, Jul 2008] (NCBI Entrez Gene Database, 3642)
Link: http://www.ncbi.nlm.nih.gov/gene/3642
Set type: interacting protein
Association: protein-protein associations from low-throughput or high-throughput protein-protein interaction data
Measurement: association by data aggregation

Genes (316):
RRP1B, TNFRSF18, GPR158, DYNLRB1, TEX2, TMPRSS11A, CALD1, AJAP1, ACACA, MFHAS1, CFAP91, CDC42EP1, CALCOCO2, PALD1, TRAK1, ARID5B, PPA2, HNRNPC, PPIP5K2, HSPB1, ATP5F1C, TPH1, PITX2, CTR9, BICRA,
HDAC1, TUBB3, MAST4, TRRAP, SAMD9L, ZNF106, FLNA, MAX, RPL26L1, FRMD6, AGPAT1, LCN12, UBTF, WIPF1, DENND6B, UBA1, OBSCN, XKRX, HCFC2, ABCA1, CYBA, TUBA4A, MRTFA, FOXC2, CCND1,
ST6GALNAC6, RAB11FIP5, PDLIM4, ZC3H18, MPP3, CROCC, ERBIN, TAF2, CNOT11, MTRF1, CKAP4, PLEKHH1, NAIP, RBM39, MYO18A, ARID4B, CCM2L, OPHN1, RIMS2, FANCM, LRP1B, MCM4, ANLN, TNS2, CNOT4,
ATP5PO, POLR3A, ZNF586, IL16, TENM2, ZBTB40, CENPV, LGALS7B, MYC, TUBB6, DIRAS2, NPC1L1, MAGI1, BAHCC1, PPP2R3B, SETX, CSF1, HADHB, UBA52, KLF10, TBL2, ARFGAP1, SDHA, PLA2G4A, MIDEAS,
NCOR1, KMT2A, PTBP1, PDS5B, USP36, DENND3, XYLT1, NOMO2, MED12L, ARG1, ETV6, SMYD4, DDX24, SEC11C, PHF6, EPC1, CDV3, RALGAPA1, LOX, ZFHX3, ETV3, NUP98, SNRPD2, BRD10, KANK2,
CFL1, TPP1, UQCRFS1, MAGEB10, ZZEF1, NFIL3, TRABD2A, RUNX1, AGK, AP4B1, CLSTN1, HK1, ABRA, PKM, SLC25A10, H2AZ1, HDAC3, ADAMTS20, LUZP1, RAG1, ITGAL, FOSL2, ZNF740, IL1B, SMARCA5,
SMC6, PRRC2A, AHNAK, KALRN, SHE, NCOR2, PGD, MUC5AC, FERMT3, RPS2, KIF20B, RBFOX2, CEP170, TNR, IMMT, JUN, FAF2, NPTX2, LGALS1, POP4, RBFA, RPRD2, GEMIN5, MCF2L2, H1-1,
MRGBP, HOXB5, MAP3K7, PSMC1, NRDC, EHHADH, KIAA0319, MUC3A, NPR1, BRWD1, SGO2, TRPM1, KARS1, MATN4, CEP55, MAP3K1, RPS21, SNX19, FN1, CACNA1G, PFDN2, TDG, FZR1, WDFY3, DACT1,
DUSP15, KCNG3, RFX7, SYNE1, YAF2, QPCTL, NAV3, MRPL14, SNRPF, HIRA, DDX51, KIF12, FRMPD4, ABCB1, ALPK3, DIP2B, DYNC1LI1, OTUD4, CHAF1B, RBM10, RPP30, SDF4, PRKAR1B, MYO1D, IGF2BP2,
SORBS1, MIB1, GABRR1, DDX47, SMTN, POLG, SIPA1L3, MAP7D1, TUFM, RAD50, ATP6V1D, SQOR, SHANK2, ZNF703, SH3RF1, MAP1A, ATM, ZC3H7B, CLEC11A, TUBB4A, GSK3B, SERPINH1, TMEM131L, PRR11, HSD17B4,
PHF20, TXN, AIFM2, PSMD2, PML, CPSF2, CAVIN3, SACS, CYP2U1, PREX2, SPATA31H1, CSMD2, GFPT1, ELFN1, H2AC4, MAP3K5, RUNX2, TNPO1, USP48, CNTN5, SUCLG2, ZNF541, PADI2, MCTP2, ACACB,
BPTF, EP400, PSMA3, FASTKD1, C4A, AHNAK2, PLOD2, HOXA10, RPS16, DNAJB12, ACTC1, H2BC14, CDK5RAP2, EXOSC1, CTBP1, GTF3C4, ZNF354B, RRM1, USP10, TRAP1, DNAH8, ABCA9, PDHA2, ERP44, DPM1,
ADNP, BUB1, DHX58, CDC26, SUCLG1, SBNO2, H3-3A, FZD10, PCBP2, RPS27L, ZBTB18, LIMS1, PRG4, CBFB, LBX2, FAM117B
